Structure: flexor digitorum longus
Species: Mus musculus
Database: Alliance of Genome Resources curated wild-type expression
Identifier: EMAPA:36248
Parent terms: is a foot muscle
Aspect: anatomical structure

Genes expressed here (7):
- Col11a1 (collagen, type XI, alpha 1): (TS26, RT-PCR) PMID:21467034; (TS28, western) PMID:21467034; 3 more
- Col11a2 (collagen, type XI, alpha 2): (TS26, RT-PCR) PMID:21467034; (TS27, RT-PCR) PMID:21467034; 1 more
- Col1a1 (collagen, type I, alpha 1): (TS28, western) PMID:21467034
- Col2a1 (collagen, type II, alpha 1): (TS27, RT-PCR) PMID:21467034; (TS26, RT-PCR) PMID:21467034; 1 more
- Col5a1 (collagen, type V, alpha 1): (TS28, immunohistochemistry) PMID:21467034; (TS28, western) PMID:21467034; 3 more
- Col5a2 (collagen, type V, alpha 2): (TS27, RT-PCR) PMID:21467034; (TS28, RT-PCR) PMID:21467034; 1 more
- Mstn (myostatin): (TS28, northern) PMID:9139826
